# glycoprotein biosynthetic process (GO:0009101)

Organism: Danio rerio
Source: FishEnrichr library GO Biological Process 2018
Set type: genes annotated to a Gene Ontology biological process

Genes (44):
alg1 alg3 b3galnt2 b3galt10.1 b3galt11 b3galt1a b3galt1b b3galt2 b3galt4 b3galt6 b3gat3 b3gnt2a b3gnt2b b3gnt2l b3gnt3.4 b3gnt5a b3gnt5b b3gnt7 b3gnt7l b3gnt9 b4galt5 b4gat1 cant1a cant1b ext2
fam20b gmppb gpc4 large2 LOC100333524 LOC100537407 mgat1a mgat1b mpi serp1 serp2 si:ch73-195i19 si:dkey-160o24 si:dkey-175m17 slc35b2 uxs1 xylt1 zgc:85858 zgc:92744
